Gene set: Familial patent arterial duct ORPHA:466729
Species: Homo sapiens
Database: Enrichr library Orphanet Augmented 2021
Set type: genes associated with a disease
Resource: http://www.orphadata.org/

Genes (102):
ADAMTS9, ADCY6, ADGRL2, AMOTL1, AMOTL2, ANTXR1, ASAP3, ATP6V1B1, BOC, CACNA2D1, CAP2, CDON, COL3A1, COL4A5, CPE, CSRNP3, DLG5, EDNRA, EFNB3, EML1, ENAH, EPHA7, ERBB4, FAM13C, FARP1,
FAT4, FBLN1, FERMT2, FIGN, FKBP9, FLRT3, GAREM1, GFRA1, GLI3, GPC6, GUCY1A2, HMCN1, HS6ST3, HSPA12A, ID4, IGFBP5, IGSF3, IRX5, LAMB1, LIFR, LIMCH1, LRIG3, LRP1B, LYPD6, MAGI1,
MAP1B, MARK1, MEIS2, MEIS3, MID1, MPDZ, NCKAP1, NCKAP5, NDNF, NFATC4, NFIB, NR2F1, NR2F2, OBSL1, PARD3B, PBX1, PCDH18, PCDH7, PCDHB3, PDZRN3, PRDM6, PRICKLE2, PRTG, PTPN21, PTPRG,
PYGO1, RBFOX2, RND3, RNF150, ROBO1, ROBO2, RUNX1T1, SCARA3, SEMA6D, SERTAD4, SLIT2, SULF1, TANC1, TBX2, TEAD1, TENM3, TFAP2A, TFAP2B, THSD4, TJP1, TRAM1L1, TRIL, TUSC3, UNC5C, YAP1,
ZFHX4, ZNF423
